Glossitis
Homo sapiens, Harmonizome dataset DISEASES Text-mining Gene-Disease Association Evidence Scores 2025

Set type: disease
Association: gene-disease associations from automated text-mining of biomedical literature
Measurement: association by text-mining

Genes (97):
- IL36RN (interleukin 36 receptor antagonist)
- GCG (glucagon)
- ATP4A (ATPase H+/K+ transporting subunit alpha)
- ATP12A (ATPase H+/K+ transporting non-gastric alpha2 subunit)
- TCN2 (transcobalamin 2)
- GAST (gastrin)
- ALB (albumin)
- SLC52A1 (solute carrier family 52 member 1)
- TCN1 (transcobalamin 1)
- AMN (amnion associated transmembrane protein)
- SST (somatostatin)
- HAMP (hepcidin antimicrobial peptide)
- TNF (tumor necrosis factor)
- IL6 (interleukin 6)
- ACE2 (angiotensin converting enzyme 2)
- IL36R (interleukin 36 receptor)
- CD4 (CD4 molecule)
- MEN1 (menin 1)
- CARD14 (caspase recruitment domain family member 14)
- MB (myoglobin)
- CRP (C-reactive protein)
- INS (insulin)
- TMPRSS6 (transmembrane serine protease 6)
- PPY (pancreatic polypeptide)
- TG (thyroglobulin)
- CHGA (chromogranin A)
- IL17A (interleukin 17A)
- PNPO (pyridoxamine 5'-phosphate oxidase)
- SLC52A2 (solute carrier family 52 member 2)
- IL1B (interleukin 1 beta)
- CUBN (cubilin)
- PLPBP (pyridoxal phosphate binding protein)
- MTR (5-methyltetrahydrofolate-homocysteine methyltransferase)
- SLC11A2 (solute carrier family 11 member 2)
- AAAS (aladin WD repeat nucleoporin)
- SLC39A4 (solute carrier family 39 member 4)
- CBLIF (cobalamin binding intrinsic factor)
- VIP (vasoactive intestinal peptide)
- SYP (synaptophysin)
- AP1S3 (adaptor related protein complex 1 subunit sigma 3)
- GPT (glutamic--pyruvic transaminase)
- EPO (erythropoietin)
- LTF (lactotransferrin)
- TTR (transthyretin)
- LMBRD1 (LMBR1 domain containing 1)
- IFNG (interferon gamma)
- HP (haptoglobin)
- TOR1A (torsin family 1 member A)
- ACE (angiotensin I converting enzyme)
- CD8A (CD8 subunit alpha)
- PTH (parathyroid hormone)
- HLA-C (major histocompatibility complex, class I, C)
- CD1A (CD1a molecule)
- MTHFR (methylenetetrahydrofolate reductase)
- SCT (secretin)
- TMPRSS2 (transmembrane serine protease 2)
- TRPV1 (transient receptor potential cation channel subfamily V member 1)
- PDXK (pyridoxal kinase)
- SSTR5 (somatostatin receptor 5)
- TGM2 (transglutaminase 2)
- PDXP (pyridoxal phosphatase)
- POMC (proopiomelanocortin)
- IL1A (interleukin 1 alpha)
- CD1E (CD1e molecule)
- CD1C (CD1c molecule)
- CD1B (CD1b molecule)
- MMUT (methylmalonyl-CoA mutase)
- CXCL8 (C-X-C motif chemokine ligand 8)
- SSB (small RNA binding exonuclease protection factor La)
- CYBRD1 (cytochrome b reductase 1)
- IFNA1 (interferon alpha 1)
- THTPA (thiamine triphosphatase)
- IL22 (interleukin 22)
- SLC52A3 (solute carrier family 52 member 3)
- IL2 (interleukin 2)
- ATP4B (ATPase H+/K+ transporting subunit beta)
- GHRH (growth hormone releasing hormone)
- HLA-DQB1 (major histocompatibility complex, class II, DQ beta 1)
- RFK (riboflavin kinase)
- IL10 (interleukin 10)
- HTN3 (histatin 3)
- LNP1 (leukemia NUP98 fusion partner 1)
- LPIN2 (lipin 2)
- SLC25A32 (solute carrier family 25 member 32)
- SLC19A2 (solute carrier family 19 member 2)
- BTD (biotinidase)
- TPO (thyroid peroxidase)
- SSTR2 (somatostatin receptor 2)
- HACL1 (2-hydroxyacyl-CoA lyase 1)
- RIT1 (Ras like without CAAX 1)
- SLC30A2 (solute carrier family 30 member 2)
- SLC5A6 (solute carrier family 5 member 6)
- CD1D (CD1d molecule)
- RIT2 (Ras like without CAAX 2)
- SLC46A1 (solute carrier family 46 member 1)
- SLC19A3 (solute carrier family 19 member 3)
- TRPV4 (transient receptor potential cation channel subfamily V member 4)
